Organism: Rattus norvegicus
Source: PathWhiz, Enrichment Map gene sets
Note: members projected from human orthologs

Genes (61):
Rps6 Rpl18a LOC100360522 Rpl24 Rps10 Rps25 Rpl17 Rpl23 Rps7 Rps12 Rpl18 Rpl11 Rpl37 Uba52 Rpl23a Rps3a Rpl8l1 Rps2 Rpl32 Rpl22 Rps21 Rps17l2 Rpl27a Rps27 Rpl3
Rpl26 Rps3 Rplp0 Rps26 Rps19 Rps15a Rps16l1 Rps20l2 Rpl15 Rps29 Rpl13 Rpl31 Rpl35 Rpsa Rpl28 Rps11 Rpl35a Rps8 Rpl14 Rpl34 Fau Rpl27 Rpl13a Rpl19 Rpl7
Rpl39 Rpl4 Rpl10 Aars1 Rplp2 Rps18l1 Rps5 Rpl30 Rps14 Rps23 Rack1

Pathway: Protein Synthesis: Alanine
Identifier: PW101384
